regulation of mitotic spindle organization
Nakaseomyces glabratus CBS 138, Gene Ontology annotations

Any process that modulates the rate, frequency or extent of the assembly, arrangement of constituent parts, or disassembly of the microtubule spindle during a mitotic cell cycle.

Identifier: GO:0060236
Synonyms: regulation of mitotic spindle organisation
Parent terms: is a regulation of spindle organization
Regulates: regulates mitotic spindle organization
Child terms with annotated genes: regulation of mitotic spindle elongation (spindle phase three) (1); regulation of mitotic spindle assembly (1)
Aspect: biological process
Evidence codes: IEA electronic annotation

Genes annotated directly (1):
- CAGL0M11968g: acts upstream of or within, IEA

Further genes annotated to more specific terms (2):
- CAGL0J05346g
- VIP1 (inositol polyphosphate kinase VIP1)
